PMC5335607 F3
Homo sapiens, Enrichr library PFOCR Pathways 2023

Study: PMC5335607
Set type: genes read from a pathway figure of a published paper
Resource: https://pfocr.wikipathways.org/

Genes (10):
ANK1, CD44, TF, PCX, PLD1, PC, RHOA, POR, ELK4, TRF
